# EEF2

Organism: Homo sapiens
Source: miEAA, miRTarBase mature

microRNAs (80):
hsa-miR-324-3p, hsa-miR-6090, hsa-miR-875-3p, hsa-miR-92a-3p, hsa-miR-4518, hsa-miR-146a-3p, hsa-miR-3925-3p, hsa-miR-615-3p, hsa-miR-4520-3p, hsa-miR-99b-5p, hsa-miR-3185, hsa-miR-185-5p, hsa-miR-16-5p, hsa-let-7b-5p, hsa-miR-3200-5p, hsa-miR-548t-5p, hsa-miR-3148, hsa-miR-4433a-5p, hsa-miR-4529-3p, hsa-miR-6892-3p, hsa-miR-2276-5p, hsa-miR-342-3p, hsa-miR-766-3p, hsa-miR-548az-5p, hsa-miR-6736-5p,
hsa-miR-5093, hsa-miR-92a-1-5p, hsa-miR-18a-5p, hsa-miR-589-3p, hsa-miR-642a-5p, hsa-miR-6741-5p, hsa-miR-3657, hsa-miR-1229-3p, hsa-miR-320a-3p, hsa-miR-6128, hsa-miR-6800-3p, hsa-let-7a-5p, hsa-miR-484, hsa-miR-3147, hsa-miR-2053, hsa-miR-99b-3p, hsa-miR-4520-2-3p, hsa-miR-4694-3p, hsa-miR-1343-5p, hsa-miR-4282, hsa-miR-193b-3p, hsa-miR-7850-5p, hsa-miR-4682, hsa-miR-155-5p, hsa-miR-4433b-5p,
hsa-miR-609, hsa-miR-1299, hsa-miR-4522, hsa-miR-488-3p, hsa-miR-296-3p, hsa-miR-8068, hsa-miR-4425, hsa-miR-769-3p, hsa-miR-3688-3p, hsa-miR-514a-5p, hsa-miR-6124, hsa-miR-1266-5p, hsa-miR-939-5p, hsa-miR-518c-5p, hsa-miR-4455, hsa-miR-3664-3p, hsa-miR-222-3p, hsa-miR-30a-5p, hsa-miR-6772-5p, hsa-miR-4446-5p, hsa-miR-196a-5p, hsa-miR-186-5p, hsa-miR-5680, hsa-miR-6798-5p, hsa-miR-6854-3p,
hsa-miR-5006-3p, hsa-miR-4755-5p, hsa-miR-1262, hsa-miR-10a-5p, hsa-miR-4701-3p
